Dual-specificity tyrosine-phosphorylation regulated kinase 1A (DYRK1A)
Therapeutic Target Database, patented-recorded target

Gene: DYRK1A
Synonyms: hMNB; Protein kinase minibrain homolog; MNBH; MNB; HP86; Dual specificity tyrosine-phosphorylation-regulated kinase 1A; Dual specificity YAK1-related kinase; DYRK
Class: Kinase
EC number: EC 2.7.12.1
Function: Dual-specificity kinase which possesses both serine/threonine and tyrosine kinase activities. May play a role in a signaling pathway regulating nuclear functions of cell proliferation. Modulates alternative splicing by phosphorylating the splice factor SRSF6 (By similarity). Exhibits a substrate preference for proline at position P+1 and arginine at position P-3. Has pro-survival function and negatively regulates the apoptotic process. Promotes cell survival upon genotoxic stress through phosphorylation of SIRT1. This in turn inhibits TP53 activity and apoptosis (By similarity).

Drugs by highest clinical status
Patented: Benzimidazole (inhibitor); PMID28766366-Compound-Scheme8NCGC-00010037 (inhibitor); PMID28766366-Compound-Scheme12-3 (inhibitor); PMID28766366-Compound-Scheme12-1 (inhibitor); PMID28766366-Compound-Scheme24Paprotrain (inhibitor); PMID28766366-Compound-Scheme15-1 (inhibitor); PMID28766366-Compound-Scheme27LeucettineL41derivatives (inhibitor); PMID28766366-Compound-Scheme24-11H-pyrido[4,3-a]carbazole (inhibitor); PMID28766366-Compound-Scheme15-2 (inhibitor); PMID28766366-Compound-Scheme8NCGC-00189310 (inhibitor); PMID28766366-Compound-Scheme12-4 (inhibitor); PMID28766366-Compound-Scheme18 (inhibitor); PMID28766366-Compound-Scheme27LeucettamineB (inhibitor); PMID28766366-Compound-Scheme23MPPDerivatives (inhibitor); PMID28766366-Compound-Scheme12-2 (inhibitor); PMID28766366-Compound-Scheme27LeucettineL41 (inhibitor); PMID28766366-Compound-Scheme13INDY (inhibitor); PMID28766366-Compound-Scheme8NCGC-00185981 (inhibitor); PMID28766366-Compound-Scheme15-3 (inhibitor); PMID28766366-Compound-Scheme1WO2011135259 (inhibitor); PMID28766366-Compound-Scheme11 (inhibitor); PMID28766366-Compound-Scheme6Pyrrolo[2,3-d]pyrimidines (inhibitor); PMID28766366-Compound-Scheme2WO2012/098065bottom (inhibitor); PMID28766366-Compound-Scheme16DMAT (inhibitor); PMID28766366-Compound-Scheme7WO2012/098070upper (inhibitor); PMID28766366-Compound-Scheme9EHT1610 (inhibitor); PMID28766366-Compound-Scheme9EHT5372 (inhibitor); PMID28766366-Compound-Scheme25-2 (inhibitor); PMID28766366-Compound-Scheme2WO2012/098065upper (inhibitor); PMID28766366-Compound-Scheme7WO2012/098070bottom (inhibitor); PMID28766366-Compound-Scheme4Upper (inhibitor); PMID28766366-Compound-Scheme25-3 (inhibitor); PMID28766366-Compound-Scheme9EHT3356 (inhibitor); PMID28766366-Compound-Scheme25-4 (inhibitor); PMID28766366-Compound-Scheme9EHT6840 (inhibitor); PMID28766366-Compound-Scheme5 (inhibitor); PMID28766366-Compound-Scheme9EHT9851 (inhibitor); PMID28766366-Compound-Scheme4Bottom (inhibitor); PMID28766366-Compound-Scheme14BINDY (inhibitor); TG003 (inhibitor); Harmine (inhibitor); PMID28766366-Compound-Scheme21Left (inhibitor); PMID28766366-Compound-Scheme21Right (inhibitor)
Investigative: WO2013026806C72  (inhibitor); PMID24900699C68 (inhibitor); KH-CB19 (inhibitor); ML315 (inhibitor); PMID23642479C17 (inhibitor); leucettine L41 (inhibitor)
